Relations of Homo sapiens ITPRID2 in curated interaction databases, through Pathway Commons

ITPRID2 interacts with AARSD1 (IntAct/BioGRID) [PMID 28514442, 33961781]; ABCE1 (BioGRID) [PMID 25659154]; ABTB2 (BioGRID) [PMID 33961781]; ANLN (IntAct/BioGRID) [PMID 26496610, 31586073]; AR (BioGRID) [PMID 32814769]; ARC (IntAct/BioGRID) [PMID 28514442, 33961781]; ATF2 (IntAct) [PMID 20195357]; ATXN7 (IntAct/BioGRID) [PMID 21078624]; BBOX1 (IntAct/BioGRID) [PMID 26186194, 28514442, 33961781]; BMI1 (IntAct) [PMID 34316702]; BRCA1 (BioGRID) [PMID 22990118, 26831064]; BRF1 (BioGRID) [PMID 30413534]; BTF3 (BioGRID) [PMID 33644029]; CALD1 (BioGRID) [PMID 35271311]; CALM1 (BioGRID) [PMID 33961781, 35271311]; CALM2 (BioGRID) [PMID 33961781, 35271311]; CALM3 (BioGRID) [PMID 33961781, 35271311]; CALML3 (BioGRID) [PMID 33961781]; CAMK2A (IntAct/BioGRID) [PMID 32707033]; CAMK2B (IntAct/BioGRID) [PMID 32707033]; CAMK2D (IntAct/BioGRID) [PMID 32707033]; CAMK2G (IntAct/BioGRID) [PMID 32707033]; CAPZA2 (IntAct/BioGRID) [PMID 26496610]; CBL (IntAct/BioGRID) [PMID 26186194, 28514442, 33961781]; CCDC8 (BioGRID) [PMID 24711643].
ITPRID2 interacts with CDH1 (BioGRID) [PMID 25468996]; CFAP184 (BioGRID) [PMID 33961781]; CFTR (IntAct) [PMID 29924966]; CHMP4B (BioGRID) [PMID 31586073]; CSNK1A1 (BioGRID) [PMID 35271311]; CTBP1 (IntAct) [PMID 31041561]; CTTN (BioGRID) [PMID 35271311]; CUL3 (BioGRID) [PMID 35563538]; DBN1 (IntAct/BioGRID) [PMID 26496610]; DNAJC1 (BioGRID) [PMID 33957083]; DNAJC10 (IntAct/BioGRID) [PMID 28514442, 33961781]; DUSP16 (BioGRID) [PMID 33961781]; DUSP4 (IntAct/BioGRID) [PMID 31980649]; EMD (BioGRID) [PMID 34079125]; ESR1 (IntAct/BioGRID) [PMID 31527615, 34591612]; ESR2 (BioGRID) [PMID 29509190]; FAM107A (BioGRID) [PMID 28604741]; FAM24B (BioGRID) [PMID 33961781]; FANCD2 (BioGRID) [PMID 31180492]; FGL2 (IntAct/BioGRID) [PMID 26186194, 28514442, 33961781]; FKBP15 (IntAct/BioGRID) [PMID 26186194, 28514442, 33961781]; FKBP8 (BioGRID) [PMID 32877691]; FLNA (IntAct/BioGRID) [PMID 26496610]; GLDC (BioGRID) [PMID 34244482]; GSN (IntAct) [PMID 32814053].
ITPRID2 interacts with HNF4A (BIND) [PMID 14988562]; HRAS (IntAct) [PMID 32814053]; HSPA5 (BioGRID) [PMID 36042349]; HSPA8 (BioGRID) [PMID 33961781]; IFI16 (BioGRID) [PMID 25693804]; IGHA1 (IntAct) [PMID 28514442]; IGHA2 (IntAct) [PMID 28514442]; IQGAP1 (IntAct/BioGRID) [PMID 26496610]; IRAG1 (BioGRID) [PMID 33961781]; KHDRBS1 (BioGRID) [PMID 21988832]; KIF14 (BioGRID) [PMID 31586073]; KIF20A (BioGRID) [PMID 31586073]; KIF24 (BioGRID) [PMID 33961781]; KRT81 (BioGRID) [PMID 33961781]; KRT83 (BioGRID) [PMID 33961781]; KRT86 (BioGRID) [PMID 33961781]; L3MBTL2 (IntAct/BioGRID) [PMID 28514442, 33961781]; LRRC31 (BioGRID) [PMID 33005030]; LRRC59 (BioGRID) [PMID 34079125]; LUC7L2 (IntAct/BioGRID/HPRD) [PMID 16169070]; MAGEA9 (BioGRID) [PMID 33961781]; MAGEA9B (BioGRID) [PMID 33961781]; MAPRE1 (IntAct/BioGRID) [PMID 26496610]; MASTL (IntAct/BioGRID) [PMID 26496610]; MYH9 (IntAct/BioGRID) [PMID 26496610].
ITPRID2 interacts with MYO18A (IntAct/BioGRID) [PMID 26496610]; MYO19 (IntAct/BioGRID) [PMID 26496610]; MYO1C (IntAct/BioGRID) [PMID 26496610]; MYPN (BioGRID) [PMID 33961781]; NPPB (BioGRID) [PMID 33961781]; NUP43 (BioGRID) [PMID 26912792]; NUPR1 (BioGRID) [PMID 32780723]; PARP1 (BioGRID) [PMID 35013556]; PCDH1 (IntAct/BioGRID) [PMID 26496610]; PCM1 (IntAct/BioGRID) [PMID 26186194, 28514442, 33961781]; PIGR (IntAct/BioGRID) [PMID 26186194, 28514442, 33961781]; PPIA (BioGRID) [PMID 26186194, 28514442, 33961781]; PPIB (BioGRID) [PMID 26186194, 28514442, 33961781]; PPL (BioGRID) [PMID 33961781]; PPP1CB (IntAct/BioGRID) [PMID 26496610]; PPP1CC (BioGRID) [PMID 30344098]; PRKD1 (IntAct/BioGRID) [PMID 31980649]; PTEN (BioGRID) [PMID 26561776]; PTGES3L-AARSD1 (IntAct/BioGRID) [PMID 28514442, 33961781]; RAB7A (IntAct/BioGRID) [PMID 26496610]; RET (BioGRID) [PMID 26186194, 28514442, 33961781]; SCARB2 (IntAct/BioGRID) [PMID 30833792]; SFN (IntAct/BioGRID) [PMID 36931259]; SGF29 (IntAct/BioGRID) [PMID 26186194, 28514442, 33961781]; SH2D3C (IntAct/BioGRID) [PMID 31980649].
ITPRID2 interacts with SMARCA2 (IntAct/BioGRID) [PMID 21653829]; SNX3 (IntAct/BioGRID) [PMID 26496610]; SOX2 (BioGRID) [PMID 34732716]; STIM1 (BioGRID) [PMID 34079125]; STX11 (IntAct/BioGRID) [PMID 28514442, 33961781]; STX4 (BioGRID) [PMID 34079125]; SYNE3 (BioGRID) [PMID 34079125]; TAFA4 (IntAct/BioGRID) [PMID 28514442, 33961781]; TESPA1 (IntAct/BioGRID) [PMID 26186194, 28514442, 33961781]; TFDP3 (IntAct/BioGRID) [PMID 26186194, 28514442, 33961781]; TMPO (BioGRID) [PMID 34079125]; TNIP2 (BioGRID) [PMID 27609421]; TNNC2 (BioGRID) [PMID 33961781]; TPTE2 (IntAct/BioGRID) [PMID 27880917, 28514442, 33961781]; TRIM37 (BioGRID) [PMID 33194618]; TRIM67 (BioGRID) [PMID 36215168]; TSG101 (IntAct/BioGRID) [PMID 35044719, 37219487]; UMODL1 (BioGRID) [PMID 33961781]; VIRMA (BioGRID) [PMID 29507755]; VMP1 (IntAct/BioGRID) [PMID 30833792]; VPS33B (IntAct/BioGRID) [PMID 26186194, 28514442, 33961781]; WNK1 (IntAct) [PMID 20936779]; YWHAB (IntAct/BioGRID) [PMID 28514442, 33961781, 36931259]; YWHAE (IntAct/BioGRID) [PMID 20936779, 35271311, 36931259]; YWHAG (IntAct/BioGRID) [PMID 20936779, 28514442, 33961781, 36931259].
ITPRID2 interacts with YWHAH (IntAct/BioGRID) [PMID 28514442, 33961781, 36931259]; YWHAQ (IntAct/BioGRID) [PMID 21988832, 28514442, 33961781, 36931259]; YWHAZ (IntAct/BioGRID) [PMID 20936779, 21988832, 36931259]; ZCCHC17 (IntAct/BioGRID) [PMID 28514442, 33961781].